GO term: valine-tRNA ligase activity
Species: Canis lupus familiaris
Database: Gene Ontology annotations
Description: Catalysis of the reaction: L-valine + ATP + tRNA(Val) = L-valyl-tRNA(Val) + AMP + diphosphate + 2 H+.
Identifier: GO:0004832
Synonyms: valyl-tRNA synthetase activity
Parent terms: is a aminoacyl-tRNA ligase activity
Aspect: molecular function
Evidence codes: IBA biological aspect of ancestor; IEA electronic annotation

Genes annotated directly (2):
- VARS1 (valyl-tRNA synthetase 1): enables, IEA; IBA
- VARS2 (valyl-tRNA synthetase 2, mitochondrial): enables, IEA
